regulation of generation of precursor metabolites and energy
Mus musculus, miEAA, miRPathDB GO Biological process mature

microRNAs (1):
- mmu-miR-2861
